Organism: Homo sapiens
Source: Enrichr library Rummagene transcription factors
Set type: gene sets mined from supplementary tables of open-access papers
Resource: https://rummagene.com/

Genes (17):
ADGRE2, ADGRE5, ALDH18A1, ARHGEF6, CASS4, CCL2, CCNB1IP1, ETS1, FAM13A, HBEGF, ITPRIPL1, LCP2, NPM1, OSMR, TNFAIP3, TRAP1, ZFP36

Set: PMC6451017-41598 2019 42107 MOESM11 ESM.xlsx-unique MYCN As Effector lincRNA-mRNA Genes MYCN
Study: PMC6451017
